termination of RNA polymerase II transcription, poly(A)-coupled
Gallus gallus, Gene Ontology annotations

An RNA polymerase II transcription termination process in which cleavage and polyadenylylation of the mRNA 3' end are coupled to transcription termination.

Identifier: GO:0030846
Parent terms: is a termination of RNA polymerase II transcription
Aspect: biological process
Evidence codes: IBA biological aspect of ancestor

Genes annotated directly (1):
- PCF11 (PCF11 cleavage and polyadenylation factor subunit): involved in, IBA
